Organism: Caenorhabditis elegans
Source: WormEnrichr library GO Cellular Component AutoRIF Predicted zscore
Set type: genes predicted for the term from their co-expression with genes already linked to it

Genes (200):
rgr-1, taf-6.2, attf-3, npp-10, T19B4.5, trcs-2, apc-1, scc-1, mep-1, lat-1, sep-1, npp-7, smc-4, nos-1, sumv-1, tbcd-1, phf-10, F31F6.2, Y48G1C.8, ccr-4, mes-4, icp-1, maco-1, zyg-12, nfi-1,
scc-2, unc-40, kin-4, pis-1, gsox-1, tsct-2, lin-13, npp-6, gex-3, smc-3, mtm-3, nmy-2, capg-1, mre-11, trr-1, swsn-4, prp-8, sqv-5, clk-2, Y53F4B.9, apc-17, hda-1, tmem-131, hrpu-1, hrpr-1,
mrp-4, spr-5, sup-17, F31F6.3, pqn-87, mys-2, sur-2, F31F6.1, mcm-7, isw-1, smgl-2, hcp-1, jmjd-2, wdr-5.3, lin-36, top-2, rcor-1, ifet-1, pold-1, unc-71, ani-1, zen-4, zyg-9, rga-3, pup-2,
npp-3, lex-1, swsn-7, dog-1, imb-3, pole-1, Y57A10A.31, orc-4, mel-28, mex-1, rha-1, F26G1.1, him-1, ints-2, bltp-2, tim-1, rsa-2, gei-6, R10E4.11, emb-5, cbd-1, hcf-1, taf-2, cyk-4, W04A8.6,
D1044.6, F41H10.3, C32D5.10, csk-1, athp-1, rif-1.1, efl-1, klp-19, arid-1, par-3, F19B10.5, dpy-28, sam-10, npp-9, pqn-59, brf-1, srgp-1, citk-1, spt-5, ama-1, gld-3, pig-1, gld-4, T24B8.7, C50B6.3,
mrck-1, wee-1.3, par-4, K12D12.5, ppm-1.D, smc-6, mask-1, B0511.12, snrp-200, hira-1, rod-1, ZK688.5, Y77E11A.7, tres-1, wve-1, mut-7, sas-1, snpc-4, hmp-2, pqe-1, npp-8, dna-2, glo-2, let-711, atm-1,
ssl-1, gon-14, cdk-2, dock-11, K09E3.7, C50F2.2, cip-2A, apr-1, msh-6, tam-1, hrde-1, mcm-2, aspm-1, vab-1, nos-3, npp-21, mcd-1, citk-2, plk-1, mat-1, Y119C1A.1, npp-14, ztf-20, tlk-1, rbm-26,
wnk-1, scc-3, nefr-1, hcp-6, rga-4, cnk-1, glp-1, athp-2, Y50D7A.8, pqn-20, ubr-5, gon-4, lin-5, imb-2, hsr-9, tbck-1, F33E11.3, xpo-1, ced-9, orc-1, mip-2, crml-1, ulp-2, sftb-1, sin-3

Gene list: RISC complex (GO:0016442)
